Organism: Homo sapiens
Source: ChEA3 tissue library, muscle
Content: genes co-expressed with the factor in samples of this tissue

Co-expressed genes (300):
BUB3, CCND3, QSOX2, MCIDAS, VAX1, DSCC1, NUP188, CNOT9, TRIP13, CDCA8, RP11-312J18.5, ETV4, PSRC1, ORC1, GAGE1, CENPO, HJURP, CEACAM21, PRAME, LHFPL3, ENTR1, SAPCD2, TCP1, NDC1, RP11-402P6.12,
CAD, MSTN, PHB1P18, PPIA, DBF4, CTAG1A, UBE2SP1, RP11-386G11.11, RRM2, AC073310.4, CTAG1B, CTAG2, RP11-424C20.2, PABPC1P10, FARSB, GAGE2A, SLC25A5P3, DSCR4, MED15P1, AC078899.1, XAGE1A, GPRIN1, MTND5P30, DSCR8, SNX18P14,
FOXM1, CCT6A, RP11-760D2.10, RP11-494M8.1, RPL13P, TOE1, RP11-193H5.2, RP11-156F23.2, PRPF4, TUFMP1, YWHAZP2, APOBEC3B, AC103563.3, RP11-444J21.2, CIMIP2A, FAM171B, UHRF1, PIMREG, PTMAP3, CXorf49, CXorf49B, HNRNPA1P18, XAGE1B, DEPDC1B, NUCLEOLIN,
MAGEA6, RP11-405A12.1, HNRNPKP4, RP11-561N12.2, DNMT1, RPS2P35, PDCD2, TLL2, PPP1R11P1, KLRC2, HNRNPA3P5, RPL36A-HNRNPH2, RPS11P7, EEF1A1P33, AC073900.4, CIP2A, GAGE12J, RPSAP61, ACTG1P15, CENPA, RPS2P48, SGO2, HNRNPA3P3, DDX31, AC074121.4,
CFL1P2, CDC20, UBE2MP1, PLK1, KMT5AP1, RPL7AP58, NKX6-3, AC004129.9, HNRNPA1P2, NCAPH, HNRNPA1P22, KPNB1, RP11-124D9.1, TPX2, CT45A6, RP11-159H22.1, KIF2C, HNRNPA1P39, NAT10, RP11-537H15.4, RP11-669B18.1, MCM7, RUMY4, PHF19, ACTBP9,
SNRNP40, RPL37A, CTD-2033A16.2, HNRNPA1P30, XRCC6P4, RP11-134K13.2, EZH2, RP11-344N17.6, CT45A2, RPS3AP52, RP11-533F5.2, MAGEA11, NBPF4, NF1P4, RP11-402J6.3, FSD1, EIF2S2P2, WDR3, GINS4, PPIAP29, NOLC1, EIF4A1P5, NXPH1, HNRNPA1P28, CYP4F32P,
STMN3, PAICS, NPM1P31, EMB, WDR4, RCC1, RUMY2, RUVBL1, PPT1, GINS2, ATIC, SMC2, DUSP6, RP11-745A24.2, NUS1P3, RAD51, EIF4A2P4, CKS1BP6, HORMAD1, HNRNPA1P65, DHX33, MED15P6, EIF4A1P7, BIRC5, EDN3,
CYRIB, MCUB, MESTP3, YBX1P6, RP3-337H4.6, ERLIN1, HNRNPA1P52, HMGB1P13, RUMY1, HNRNPA1P51, NGFR, UBE2S, TUBBP6, RP11-325P15.2, RBBP4P4, NCAPD2, EEF1A1P13, PPRC1, RP11-564D11.3, MAGEA2, PRR11, TTLL12, ANKRD26P1, RP4-595K12.1, RPS3AP9,
KLRC3, RBBP4P5, CDCA7, RP11-941H19.2, GPR3, DDX56, RPL29P7, DOCK10, RP5-1100H13.3, HNRNPA3P14, KCNG3, RP11-433A19.2, RP11-6K23.1, AL022344.2, SP9, CTD-2013N17.1, CCNB1, AURKA, NCAPG, SPAG5, CDCA2, RP3-347M6.2, YBX1P2, XRCC6P3, CCT5,
AC103563.2, SLC25A22, TSEN15P1, GS1-21A4.2, CNOT7P2, CT45A8, GRWD1, RP11-81A1.3, MYCBP, SKA3, HNRNPA1P55, NETO2, MYBL2, HNRNPA1P38, XRCC5, DDX39A, ANP32BP1, PSAT1P1, TUBA3E, CUZD1, HNRNPA1P56, CCT5P2, PTMAP2, PRR22, GMFB,
RPEL1, RP11-140L24.4, MTND4P28, CT45A5, SETSIP, CAPZA1, KIF15, CKAP2L, CARMIL2, RPS2P2, BOLA2, HASPIN, RP11-752G15.4, CCT3, RPL12, CNIH2, HNRNPA1P64, TUBA1C, SETP16, NDUFB9P2, MESTP4, MCM6, PLK4, XPO5, NPM1P9,
AC022210.2, CYP51A1P1, RPL12P38, RP11-589F5.4, HDAC1, STIL, REEP4, NIP7, EIF4A1P4, RPL14P3, GPR156, ATAD2, HSPD1P7, PTBP1, RPL23AP63, NXF2, MCM10, PPIAP31, HNRNPA3P4, HMGA1P8, YRDC, MAP2K1P1, TMEM237, CT45A1, ST13P4

Transcription factor: DLX1 (distal-less homeobox 1)
